# abnormal sebocyte morphology

Organism: Mus musculus (genes given as human orthologs)
Source: Harmonizome dataset MPO Gene-Phenotype Associations
Set type: phenotype
Association: gene-phenotype associations from phenotyping studies of knockout mice
Measurement: association by various assays depending on phenotype

any structural anomaly of the highly specialized, sebum-producing epithelial cells of the sebaceous glands that release their content by rupture of the cell membrane and cellular degradation (holocrine secretion); these cells are most commonly found in the skin in association with hair follicles (forming the pilosebaceous unit), where they arise from hair follicle keratinocytes, but there are also sebaceous glands not associated with a hair follicle; the latter have special functions as secretion of pheromones or corneal protection (Mammalian Phenotype Ontology, MP_0013375)

Genes (4):
SCD PLCD1 HR GJB6

Link: http://www.informatics.jax.org/searches/Phat.cgi?id=MP:0013375
